Organism: Homo sapiens
Source: Harmonizome dataset CCLE Cell Line Gene CNV Profiles
Set type: cell line
Association: gene-cell line associations by copy number variation of gene across cell lines
Measurement: copy number variation by microarray

High copy number (16):
- KIAA0513 (KIAA0513)
- UNC5C (unc-5 netrin receptor C)
- SYAP1 (synapse associated protein 1)
- KRT16P3 (keratin 16 pseudogene 3)
- IP6K2 (inositol hexakisphosphate kinase 2)
- FAF1 (Fas associated factor 1)
- SEZ6L (seizure related 6 homolog like)
- LOC283194
- LINC00656 (long independently transcribed non-coding RNA 656)
- RBM33 (RNA binding motif protein 33)
- LOC339975 (uncharacterized LOC339975)
- SVIL (supervillin)
- SPTBN1 (spectrin beta, non-erythrocytic 1)
- MIR99AHG (mir-99a-let-7c cluster host gene)
- RGPD4-DT (RGPD4 divergent transcript)
- LOC729732 (uncharacterized LOC729732)

Low copy number (61):
KIF19 SEPTIN14 TRIM28 CHMP2A UBE2M LRATD1 WDR36 CDH10 LOC100131691 KBTBD3 PIGN SAMTOR RUNX1T1 VCX GYG2 NSF OVOL1 OR2T3 LAMB3 CDH18 MIR4767 MYO1E LOC441025 MLH1 ZFP69
OR2T2 MACROD2 SBNO2 PNPLA4 LRRC37A2 HSP90AB2P OR4C11 FNIP2 ST6GALNAC3 LRRC38 RAB28 ADAMTS12 MIR5009 FTMT RYR2 EPB41L3 STS GFUS PUDP DGCR5 MYO5B POLR2J3 ARHGEF7 PLXNA4 ZBTB20
RMST TLL1 CPE ANXA10 DDX60 CBR4 HPF1 DDX60L SH3RF1 ATG10 AADAT

Gene set: SNU1
disease: gastric carcinoma (Cell Line Ontology, CLO_0009094)
